# protein tetramerization

Organism: Drosophila melanogaster
Source: Gene Ontology annotations
Aspect: biological process
Evidence codes: IEA electronic annotation

The formation of a protein tetramer, a macromolecular structure consisting of four noncovalently associated identical or nonidentical subunits.

Genes annotated directly (2):
- hpo (hippo): involved in, IEA
- Trpm (Transient receptor potential cation channel, subfamily M): involved in, IEA

Further genes annotated to more specific terms (3):
Crtc, Gnmt, v

Identifier: GO:0051262
Synonyms: protein tetramer assembly; protein tetramer biosynthesis; protein tetramer biosynthetic process; protein tetramer formation
Parent terms: is a protein complex oligomerization
Child terms with annotated genes: protein homotetramerization (3)
